Gene set: survivin
Species: Homo sapiens
Database: Harmonizome dataset GeneRIF Biological Term Annotations
Set type: biological term
Association: gene-biological term associations from literature-supported statements describing functions of genes
Measurement: association by literature curation

Genes (213):
MIR34A MTOR CD44 CDK1 CDKN1A CXCL8 XIAP HNF4A PIN1 PTGER3 MIR218-1 AKT2 BIRC3 MYC PIK3CG MIR22 MAPK14 BIRC7 MIR320A TP73 HSPA5 LEF1 POU5F1 CXCR1 BCL2
MIR520B TNFRSF6B JUN CCND1 IL11 MGMT LGALS3 EGFR BHLHE40 MAP4 FASLG IL23A ZBTB7A E2F1 GPC3 PML NFKB1 CASR BCL2L2 CAV1 AKT1 TNFSF10 GJA1 BMI1 SLC5A8
DKK1 CENPF CENPH FOLH1 TNFSF14 TMSB4X PTGS2 XPO1 TEAD4 PLK1 TGFB1 VEGFC CDKN2A SRSF1 CADM1 RAC1 BAK1 MIR27A LYVE1 CDK4 WNT1 CCL2 FOXO3 PTEN TERT
CDKN1B ITGA5 TACSTD2 GATA1 EGR1 TNFRSF10B HSP90AA1 ALDH1A1 BIRC5 PTGER1 WNT16 CDH1 STAT3 PIK3CA TNFRSF17 HMOX1 CASP9 FGF2 ESR1 ABCG2 AURKB YY1 MAPK3 TGFBR2 TNFRSF1A
PARK7 MIR494 MMP7 NOTCH2 HMGB1 ILF3 RUNX2 MAPK1 APC ETV6 PCNA ANGPT2 ELF1 LAMTOR5 BCL2L1 FLT3 CTTN TSC2 H2AX ERBB2 PRMT1 SIRT6 PLAU SPDEF CDK15
PDGFA TNF PDGFB RUNX1T1 XAF1 YAP1 BECN1 PRKN SPP1 ELAVL1 FOXP3 NOS2 ABCC5 CTNNBIP1 TP53 VEGFA ABCB1 SRC PRKCZ HASPIN MKI67 KLF4 CNR1 MMP9 NUMB
MYCN SUPV3L1 PDGFRA CREBBP MIR542 NUDT6 CELF1 WTAP CDCA8 BIN1 BCL2L11 BAX E2F2 GZMM FAS ATAD2 MCL1 RAN TES TP53AIP1 STMN1 FUS MIR203A CASP3 CASP8
MAGEA3 PARP1 WT1 PLAUR KIT CD34 RUNX3 FLT3LG EZR ROBO1 IFNG NDUFA13 RUNX1 RB1 INCENP MIR218-2 ZBTB10 ILK THBS1 IGF1 EPCAM GSK3B JUP MAP3K3 CTNNB1
HDAC6 DIABLO PRKCA CHEK2 KLF5 HIF1A H3-4 DNMT1 IL4 HRAS SRF FTH1 NOTCH1
